GO term: germinal vesicle
Species: Homo sapiens
Database: Gene Ontology annotations
Description: The enlarged, fluid filled nucleus of a primary oocyte, the development of which is suspended in prophase I of the first meiotic division between embryohood and sexual maturity.
Identifier: GO:0042585
Synonyms: primary oocyte nucleus
Parent terms: is a female germ cell nucleus
Aspect: cellular component
Evidence codes: IBA biological aspect of ancestor; IEA electronic annotation; ISS sequence or structural similarity

Genes annotated directly (4):
- GTF2B (general transcription factor IIB): is active in, IEA
- MARCKS (myristoylated alanine rich protein kinase C substrate): located in, IEA
- STPG4 (sperm-tail PG-rich repeat containing 4): is active in, IBA | located in, ISS; IEA
- WAPL (WAPL cohesin release factor): located in, IEA
